Compound: PD229862
Species: Homo sapiens
Database: Probes & Drugs

Targets (4):
- CYP1A2 (cytochrome P450 family 1 subfamily A member 2): biochemical pActivity 5.35
- CYP2C9 (cytochrome P450 family 2 subfamily C member 9): biochemical pActivity 4.95
- CYP3A4 (cytochrome P450 family 3 subfamily A member 4): biochemical pActivity 4.75
- MAPT (microtubule associated protein tau): biochemical pActivity 4.6
